nad
Homo sapiens, Harmonizome dataset GeneRIF Biological Term Annotations

Set type: biological term
Association: gene-biological term associations from literature-supported statements describing functions of genes
Measurement: association by literature curation

Genes (48):
ACMSD, AHCY, AKR1C2, ALDH1A1, ALDH1B1, ALDH2, ARF6, BUB1B, CD38, CLCN1, CR1, CR2, CTBP1, CTBP2, GJA1, GLUD1, HBA2, HBB, HSD17B10, IDH3B, IDH3G, IDO1, LDHA, LDHD, MYC,
NADK, NADK2, NAMPT, NAPRT, NMNAT1, NMNAT2, NMNAT3, NT5E, P2RY11, PARP1, SIRT1, SIRT2, SIRT3, SIRT6, SLC25A17, SORD, TLR2, TNKS, TOP1, TRPM2, UGDH, WWOX, XDH
